Compound: RITUXIMAB
Species: Homo sapiens
Database: DGIdb

Targets (42):
- AKT2 (AKT serine/threonine kinase 2): CIViC
- ARID1A (AT-rich interaction domain 1A): CGI, JAX-CKB
- PPCDC (phosphopantothenoylcysteine decarboxylase): PharmGKB
- CYBA (cytochrome b-245 alpha chain): PharmGKB
- NRG1 (neuregulin 1): CIViC
- KRAS (KRas proto-oncogene, GTPase): CGI
- ANXA1 (annexin A1): CGI
- ERBB3 (erb-b2 receptor tyrosine kinase 3): CGI, CIViC, DoCM, PharmGKB
- IL6 (interleukin 6): PharmGKB
- RPS19 (ribosomal protein S19): NCI
- ABCB1 (ATP binding cassette subfamily B member 1): NCI, PharmGKB
- TP53 (tumor protein p53): JAX-CKB, NCI
- ERBB2 (erb-b2 receptor tyrosine kinase 2): antibody, inhibitor; CGI, CIViC, ChEMBL, ClearityFoundationBiomarkers, ClearityFoundationClinicalTrial, DoCM, FDA, GuideToPharmacology, MyCancerGenome, NCI, OncoKB, PharmGKB, TALC, TTD, TdgClinicalTrial
- HGF (hepatocyte growth factor): CGI
- MET (MET proto-oncogene, receptor tyrosine kinase): CGI
- IFNG (interferon gamma): NCI
- CD38 (CD38 molecule): antibody, inhibitor; ChEMBL, GuideToPharmacology, TTD, TdgClinicalTrial
- BIRC5 (baculoviral IAP repeat containing 5): CIViC, NCI
- HSPB2 (heat shock protein family B (small) member 2): NCI
- CXCL13 (C-X-C motif chemokine ligand 13): PharmGKB
- ESR2 (estrogen receptor 2): PharmGKB
- RNF8 (ring finger protein 8): PharmGKB
- IL2 (interleukin 2): PharmGKB
- EPCAM (epithelial cell adhesion molecule): NCI
- PIK3CA (phosphatidylinositol-4,5-bisphosphate 3-kinase catalytic subunit alpha): CGI, CIViC, JAX-CKB, PharmGKB
- FCGR2A (Fc gamma receptor IIa): PharmGKB
- TGFB1 (transforming growth factor beta 1): PharmGKB
- ESR1 (estrogen receptor 1): FDA, PharmGKB
- XIAP (X-linked inhibitor of apoptosis): NCI
- EGFR (epidermal growth factor receptor): inhibitor; TALC, TEND
- MS4A1 (membrane spanning 4-domains A1): antibody, binder; ChEMBL, FDA, GuideToPharmacology, MyCancerGenome, PharmGKB, TEND, TTD, TdgClinicalTrial
- JAK2 (Janus kinase 2): JAX-CKB
- PIK3CG (phosphatidylinositol-4,5-bisphosphate 3-kinase catalytic subunit gamma): NCI
- CD274 (CD274 molecule): JAX-CKB
- CXCL12 (C-X-C motif chemokine ligand 12): PharmGKB
- FCGR3A (Fc gamma receptor IIIa): NCI, PharmGKB
- CBR3 (carbonyl reductase 3): PharmGKB
- PTEN (phosphatase and tensin homolog): CGI, CIViC
- TET2 (tet methylcytosine dioxygenase 2): JAX-CKB
- NCF4 (neutrophil cytosolic factor 4): PharmGKB
- PGR (progesterone receptor): FDA, PharmGKB
- GSTA1 (glutathione S-transferase alpha 1): PharmGKB
